Progeria
Homo sapiens, Enrichr library Rare Diseases GeneRIF Gene Lists

Set type: genes associated with a disease
Resource: https://www.ncbi.nlm.nih.gov/gene/about-generif

Genes (101):
- LMNB1 (lamin B1)
- DLL1 (delta like canonical Notch ligand 1)
- FOXM1 (forkhead box M1)
- PDGFRB (platelet derived growth factor receptor beta)
- TERF2 (telomeric repeat binding factor 2)
- TRPV2 (transient receptor potential cation channel subfamily V member 2)
- SRF (serum response factor)
- ERCC6 (ERCC excision repair 6, chromatin remodeling factor)
- LMNA (lamin A/C)
- KPNA2 (karyopherin subunit alpha 2)
- ELK1 (ETS transcription factor ELK1)
- PCGF2 (polycomb group ring finger 2)
- PCGF6 (polycomb group ring finger 6)
- EMD (emerin)
- TRDMT1 (tRNA aspartic acid methyltransferase 1)
- CDKN2A (cyclin dependent kinase inhibitor 2A)
- SUN1 (Sad1 and UNC84 domain containing 1)
- UBA7 (ubiquitin like modifier activating enzyme 7)
- POLD1 (DNA polymerase delta 1, catalytic subunit)
- PPARG (peroxisome proliferator activated receptor gamma)
- DNMT3B (DNA methyltransferase 3 beta)
- VHL (von Hippel-Lindau tumor suppressor)
- RARB (retinoic acid receptor beta)
- TERT (telomerase reverse transcriptase)
- SLC25A24 (solute carrier family 25 member 24)
- UCP3 (uncoupling protein 3)
- NFE2L2 (NFE2 like bZIP transcription factor 2)
- APOB (apolipoprotein B)
- PPARGC1A (PPARG coactivator 1 alpha)
- CIAO2B (cytosolic iron-sulfur assembly component 2B)
- TWIST2 (twist family bHLH transcription factor 2)
- NOTCH1 (notch receptor 1)
- ATM (ATM serine/threonine kinase)
- IKBKG (inhibitor of nuclear factor kappa B kinase regulatory subunit gamma)
- DNMT3A (DNA methyltransferase 3 alpha)
- LAMA1 (laminin subunit alpha 1)
- RFC1 (replication factor C subunit 1)
- SIRT6 (sirtuin 6)
- NFKB1 (nuclear factor kappa B subunit 1)
- VRK1 (VRK serine/threonine kinase 1)
- ACAN (aggrecan)
- PGBD3 (piggyBac transposable element derived 3)
- HSPB2 (heat shock protein family B (small) member 2)
- CYCS (cytochrome c, somatic)
- ATR (ATR checkpoint kinase)
- BECN1 (beclin 1)
- ANK3 (ankyrin 3)
- UCP2 (uncoupling protein 2)
- PCNA (proliferating cell nuclear antigen)
- FBN1 (fibrillin 1)
- ING1 (inhibitor of growth family member 1)
- GSK3B (glycogen synthase kinase 3 beta)
- SPRTN (SprT-like N-terminal domain)
- CRYAB (crystallin alpha B)
- SYNE2 (spectrin repeat containing nuclear envelope protein 2)
- SIRT1 (sirtuin 1)
- PRKDC (protein kinase, DNA-activated, catalytic subunit)
- TNFRSF11B (TNF receptor superfamily member 11b)
- TPR (translocated promoter region, nuclear basket protein)
- RAC1 (Rac family small GTPase 1)
- PNPT1 (polyribonucleotide nucleotidyltransferase 1)
- ENPP1 (ectonucleotide pyrophosphatase/phosphodiesterase 1)
- BRD4 (bromodomain containing 4)
- WRNIP1 (WRN helicase interacting protein 1)
- RAN (RAN, member RAS oncogene family)
- ASCC1 (activating signal cointegrator 1 complex subunit 1)
- TP53 (tumor protein p53)
- ERCC1 (ERCC excision repair 1, endonuclease non-catalytic subunit)
- MTOR (mechanistic target of rapamycin kinase)
- ZMPSTE24 (zinc metallopeptidase STE24)
- ANKLE2 (ankyrin repeat and LEM domain containing 2)
- S100A9 (S100 calcium binding protein A9)
- ROCK1 (Rho associated coiled-coil containing protein kinase 1)
- SIRT2 (sirtuin 2)
- LMNB2 (lamin B2)
- BANF1 (barrier to autointegration nuclear assembly factor 1)
- NANOG (Nanog homeobox)
- SLX4 (SLX4 structure-specific endonuclease subunit)
- XPA (XPA, DNA damage recognition and repair factor)
- KL (klotho)
- UBE2I (ubiquitin conjugating enzyme E2 I)
- ERCC4 (ERCC excision repair 4, endonuclease catalytic subunit)
- MDM2 (MDM2 proto-oncogene)
- TMPO (thymopoietin)
- AKTIP (AKT interacting protein)
- SUN2 (Sad1 and UNC84 domain containing 2)
- PARP1 (poly(ADP-ribose) polymerase 1)
- TNFSF11 (TNF superfamily member 11)
- SIRT3 (sirtuin 3)
- PYCR1 (pyrroline-5-carboxylate reductase 1)
- POLR3A (RNA polymerase III subunit A)
- WRN (WRN RecQ like helicase)
- H2AX (H2A.X variant histone)
- SRSF5 (serine and arginine rich splicing factor 5)
- FOXQ1 (forkhead box Q1)
- MIR9-1 (microRNA 9-1)
- CTSL (cathepsin L)
- PCBP1 (poly(rC) binding protein 1)
- PML (PML nuclear body scaffold)
- SREBF1 (sterol regulatory element binding transcription factor 1)
- IGF1R (insulin like growth factor 1 receptor)
